Organism: Homo sapiens
Source: Probes & Drugs

Targets (20):
- HTR2A (5-hydroxytryptamine receptor 2A): biochemical pActivity 7.24
- CHRNA4 (cholinergic receptor nicotinic alpha 4 subunit): biochemical pActivity 6.59
- HTR1F (5-hydroxytryptamine receptor 1F): biochemical pActivity 5.6
- ADRA2C (adrenoceptor alpha 2C): biochemical pActivity 5.3
- HTR2B (5-hydroxytryptamine receptor 2B): biochemical pActivity 5.6
- HTR3A (5-hydroxytryptamine receptor 3A): biochemical pActivity 5.6
- HTR5BP (5-hydroxytryptamine receptor 5B, pseudogene): biochemical pActivity 5.6
- ADRA2A (adrenoceptor alpha 2A): biochemical pActivity 5.68
- HTR4 (5-hydroxytryptamine receptor 4): biochemical pActivity 5.6
- HTR6 (5-hydroxytryptamine receptor 6): biochemical pActivity 5.6
- HTR5A (5-hydroxytryptamine receptor 5A): biochemical pActivity 5.6
- HTR7 (5-hydroxytryptamine receptor 7): biochemical pActivity 5.6
- HTR2C (5-hydroxytryptamine receptor 2C): biochemical pActivity 6.2
- HTR1D (5-hydroxytryptamine receptor 1D): biochemical pActivity 5.6
- TMEM97 (transmembrane protein 97): biochemical pActivity 6.27
- SIGMAR1 (sigma receptor chaperone 1): biochemical pActivity 6.27
- HTR3B (5-hydroxytryptamine receptor 3B): biochemical pActivity 5.6
- HTR1A (5-hydroxytryptamine receptor 1A): biochemical pActivity 5.6
- HTR1B (5-hydroxytryptamine receptor 1B): biochemical pActivity 5.54
- HTR1E (5-hydroxytryptamine receptor 1E): biochemical pActivity 5.47

Compound: PD008814
